Gene list: MP_INCREASED_SUSCEPTIBILITY_TO_INDUCTION_OF_SEIZURE_BY_INDUCING_AGENT
Species: Mus musculus
Database: MSigDB 2026.2.Mm, Mammalian Phenotype Ontology
Description: lower threshold to induction of seizure activity response by an agent that normally can induce uncontrolled electrical activity in the brain, producing a physical convulsion and/or minor change in physical behavior
Exact source: MP:0012349

Members (122):
- Akt3 (Akt serine/threonine kinase 3)
- Nhlrc1 (NHL repeat containing 1)
- Chrnb2 (cholinergic receptor nicotinic beta 2 subunit)
- Glra3 (glycine receptor, alpha 3 subunit)
- Tubg1 (tubulin, gamma 1)
- Atp1a3 (ATPase, Na+/K+ transporting, alpha 3 polypeptide)
- Kcnq2 (potassium voltage-gated channel, subfamily Q, member 2)
- Drd2 (dopamine receptor D2)
- Prickle1 (prickle planar cell polarity protein 1)
- Plcl1 (phospholipase C-like 1)
- Lamp5 (lysosomal-associated membrane protein family, member 5)
- Baiap3 (BAI1-associated protein 3)
- Asah1 (N-acylsphingosine amidohydrolase 1)
- Echs1 (enoyl Coenzyme A hydratase, short chain, 1, mitochondrial)
- Ptgs2 (prostaglandin-endoperoxide synthase 2)
- Ap3m2 (adaptor-related protein complex 3, mu 2 subunit)
- Szt2 (SZT2 subunit of KICSTOR complex)
- Grik2 (glutamate receptor, ionotropic, kainate 2 (beta 2))
- Faim2 (Fas apoptotic inhibitory molecule 2)
- Syngap1 (synaptic Ras GTPase activating protein 1 homolog (rat))
- Hcrtr1 (hypocretin (orexin) receptor 1)
- Slc4a3 (solute carrier family 4 (anion exchanger), member 3)
- Cntn2 (contactin 2)
- Avpr1b (arginine vasopressin receptor 1B)
- Mt3 (metallothionein 3)
- Lgi1 (leucine-rich repeat LGI family, member 1)
- Glra1 (glycine receptor, alpha 1 subunit)
- Phf6 (PHD finger protein 6)
- Htr7 (5-hydroxytryptamine (serotonin) receptor 7)
- Kcnip1 (Kv channel-interacting protein 1)
- Kcnk2 (potassium channel, subfamily K, member 2)
- Gdi1 (GDP dissociation inhibitor 1)
- Stam (signal transducing adaptor molecule (SH3 domain and ITAM motif) 1)
- Cit (citron)
- Kcnc1 (potassium voltage gated channel, Shaw-related subfamily, member 1)
- Htr4 (5 hydroxytryptamine (serotonin) receptor 4)
- Rogdi (rogdi homolog)
- Adamts4 (ADAM metallopeptidase with thrombospondin type 1 motif 4)
- Npy2r (neuropeptide Y receptor Y2)
- Slc9a6 (solute carrier family 9 (sodium/hydrogen exchanger), member 6)
- Slitrk3 (SLIT and NTRK-like family, member 3)
- Letm1 (leucine zipper-EF-hand containing transmembrane protein 1)
- Kcnc2 (potassium voltage gated channel, Shaw-related subfamily, member 2)
- Prkd1 (protein kinase D1)
- Pde8a (phosphodiesterase 8A)
- Nr4a3 (nuclear receptor subfamily 4, group A, member 3)
- Alg13 (asparagine-linked glycosylation 13)
- Scn1a (sodium channel, voltage-gated, type I, alpha)
- Chrna4 (cholinergic receptor, nicotinic, alpha polypeptide 4)
- Lhx6 (LIM homeobox protein 6)
- Bsn (bassoon)
- Cnr1 (cannabinoid receptor 1)
- Efhc1 (EF-hand domain (C-terminal) containing 1)
- Lrrc4b (leucine rich repeat containing 4B)
- Hcn2 (hyperpolarization-activated, cyclic nucleotide-gated K+ 2)
- Prickle2 (prickle planar cell polarity protein 2)
- Fgf7 (fibroblast growth factor 7)
- Mc2r (melanocortin 2 receptor)
- Cacna2d2 (calcium channel, voltage-dependent, alpha 2/delta subunit 2)
- Elfn1 (leucine rich repeat and fibronectin type III, extracellular 1)
- Fgf14 (fibroblast growth factor 14)
- Prrt2 (proline-rich transmembrane protein 2)
- Atp6v1b2 (ATPase, H+ transporting, lysosomal V1 subunit B2)
- Arhgap32 (Rho GTPase activating protein 32)
- Cdk5r1 (cyclin dependent kinase 5, regulatory subunit 1)
- Elfn2 (leucine rich repeat and fibronectin type III, extracellular 2)
- Grm7 (glutamate receptor, metabotropic 7)
- Kcnh3 (potassium voltage-gated channel, subfamily H (eag-related), member 3)
- Igsf9 (immunoglobulin superfamily, member 9)
- Slc10a4 (solute carrier family 10 (sodium/bile acid cotransporter family), member 4)
- Plaur (plasminogen activator, urokinase receptor)
- Ptpro (protein tyrosine phosphatase receptor type O)
- Arx (aristaless related homeobox)
- Kcnt1 (potassium channel, subfamily T, member 1)
- Nos2 (nitric oxide synthase 2, inducible)
- Mbnl2 (muscleblind like splicing factor 2)
- Cacna1a (calcium channel, voltage-dependent, P/Q type, alpha 1A subunit)
- Plppr5 (phospholipid phosphatase related 5)
- Eml1 (echinoderm microtubule associated protein like 1)
- Kcna2 (potassium voltage-gated channel, shaker-related subfamily, member 2)
- Kcnj6 (potassium inwardly-rectifying channel, subfamily J, member 6)
- Bhlhe40 (basic helix-loop-helix family, member e40)
- Fzd9 (frizzled class receptor 9)
- mt-Nd6 (NADH dehydrogenase 6, mitochondrial)
- Zbtb20 (zinc finger and BTB domain containing 20)
- Grik5 (glutamate receptor, ionotropic, kainate 5 (gamma 2))
- Nrp2 (neuropilin 2)
- Scn2b (sodium channel, voltage-gated, type II, beta)
- Amph (amphiphysin)
- Gabra1 (gamma-aminobutyric acid type A receptor subunit alpha 1)
- Kcna1 (potassium voltage-gated channel, shaker-related subfamily, member 1)
- Neurod2 (neurogenic differentiation 2)
- Ryr2 (ryanodine receptor 2, cardiac)
- Cln3 (CLN3 lysosomal/endosomal transmembrane protein, battenin)
- Slc12a5 (solute carrier family 12, member 5)
- Plcb1 (phospholipase C, beta 1)
- Npy (neuropeptide Y)
- Slc12a6 (solute carrier family 12, member 6)
- Slc1a2 (solute carrier family 1 (glial high affinity glutamate transporter), member 2)
- Pdyn (prodynorphin)
- Impa1 (inositol (myo)-1(or 4)-monophosphatase 1)
- Mecp2 (methyl CpG binding protein 2)
- Gal (galanin and GMAP prepropeptide)
- Oprd1 (opioid receptor, delta 1)
- Kif4 (kinesin family member 4)
- Htr2c (5-hydroxytryptamine (serotonin) receptor 2C)
- Ecpas (Ecm29 proteasome adaptor and scaffold)
- Pcmt1 (protein-L-isoaspartate (D-aspartate) O-methyltransferase 1)
- Gfap (glial fibrillary acidic protein)
- L2hgdh (L-2-hydroxyglutarate dehydrogenase)
- Coq8a (coenzyme Q8A)
- Gsg1l (GSG1-like)
- Sipa1l1 (signal-induced proliferation-associated 1 like 1)
- Gabrb3 (GABRB3, gamma-aminobutyric acid type A receptor subunit beta 3)
- Gabrg2 (gamma-aminobutyric acid type A receptor, subunit gamma 2)
- Htr1a (5-hydroxytryptamine (serotonin) receptor 1A)
- Slc18a3 (solute carrier family 18 (vesicular monoamine), member 3)
- Serpine2 (serine (or cysteine) peptidase inhibitor, clade E, member 2)
- Slc1a3 (solute carrier family 1 (glial high affinity glutamate transporter), member 3)
- Grm5 (glutamate receptor, metabotropic 5)
- Rbfox3 (RNA binding protein, fox-1 homolog (C. elegans) 3)
- Klk8 (kallikrein related-peptidase 8)
